galactolipid galactosyltransferase activity
Arabidopsis thaliana, Gene Ontology annotations

Catalysis of the reaction: 2 mono-beta-D-galactosyldiacylglycerol = alpha-D-galactosyl-beta-D-galactosyldiacylglycerol + 1,2-diacylglycerol.

Identifier: GO:0046480
Synonyms: galactolipid:galactolipid galactosyltransferase activity
Parent terms: is a galactosyltransferase activity
Aspect: molecular function
Evidence codes: EXP inferred from experiment; IBA biological aspect of ancestor; IDA direct assay; IEA electronic annotation

Genes annotated directly (2):
- DGD1 (UDP-Glycosyltransferase superfamily protein): enables, IDA PMID:10381884; IBA
- SFR2 (Glycosyl hydrolase superfamily protein): enables, EXP PMID:20798281; EXP PMID:25100720; IEA
